Disease: familial combined hyperlipidemia
Species: Danio rerio
Database: Alliance of Genome Resources disease annotations
Description: A type of familial lipid metabolism disorder characterized by a variable pattern of elevated plasma CHOLESTEROL and/or TRIGLYCERIDES. Multiple genes on different chromosomes may be involved, such as the major late transcription factor (UPSTREAM STIMULATORY FACTORS) on CHROMOSOME 1.
Identifier: DOID:13809
Synonyms: familial combined hyperlipidemias; familial multiple lipoprotein-type hyperlipidemia; FCHL; hyperbetalipoproteinemia with prebetalipoproteinemia; HYPERLIPIDEMIA, FAMILIAL COMBINED, LPL RELATED; mixed hyperlipidaemia
Parent terms: is a familial hyperlipidemia
Evidence codes: IEA electronic annotation

Associated genes (17):
- usf1 (upstream transcription factor 1): implicated via orthology, IEA based on USF1 (Hsa)
- apobb.1 (apolipoprotein Bb, tandem duplicate 1): marker via orthology, IEA based on APOB (Hsa)
- apobb.2 (apolipoprotein Bb, tandem duplicate 2): marker via orthology, IEA based on APOB (Hsa)
- tlr2 (toll-like receptor 2): marker via orthology, IEA based on TLR2 (Hsa)
- apoeb (apolipoprotein Eb): implicated via orthology, IEA based on APOE (Hsa)
- lipca (lipase C, hepatic type a): implicated via orthology, IEA based on LIPC (Hsa)
- thbd (thrombomodulin): marker via orthology, IEA based on THBD (Hsa)
- vwf (von Willebrand factor): marker via orthology, IEA based on VWF (Hsa)
- apoba (apolipoprotein Ba): marker via orthology, IEA based on APOB (Hsa)
- tlr4ba (toll-like receptor 4b, duplicate a): marker via orthology, IEA based on TLR4 (Hsa), Tlr4 (Rno)
- serpine1 (serpin peptidase inhibitor, clade E (nexin, plasminogen activator inhibitor type 1), member 1): marker via orthology, IEA based on SERPINE1 (Hsa)
- add1 (adducin 1 (alpha)): implicated via orthology, IEA based on ADD1 (Hsa)
- tnfrsf1b (tumor necrosis factor receptor superfamily, member 1B): implicated via orthology, IEA based on Tnfrsf1b (Mmu)
- lpla (lipoprotein lipase a): implicated via orthology, IEA based on LPL (Hsa)
- hnf4a (hepatocyte nuclear factor 4, alpha): implicated via orthology, IEA based on HNF4A (Hsa)
- alpl (alkaline phosphatase, biomineralization associated): marker via orthology, IEA based on ALPL (Hsa)
- apoea (apolipoprotein Ea): implicated via orthology, IEA based on APOE (Hsa)
